# cholesterol metabolic process

Organism: Sus scrofa
Source: Gene Ontology annotations
Aspect: biological process
Evidence codes: IBA biological aspect of ancestor; IEA electronic annotation; ISS sequence or structural similarity

The chemical reactions and pathways involving cholesterol, cholest-5-en-3 beta-ol, the principal sterol of vertebrates and the precursor of many steroids, including bile acids and steroid hormones. It is a component of the plasma membrane lipid bilayer and of plasma lipoproteins and can be found in all animal tissues.

Genes annotated directly (9):
- GBA1 (glucosylceramidase beta 1): involved in, IEA; ISS
- CH25H (cholesterol 25-hydroxylase): involved in, ISS
- SCAP (SREBF chaperone): involved in, IEA; ISS
- FDX1 (ferredoxin 1): involved in, ISS; IEA
- SOAT2 (sterol O-acyltransferase 2): involved in, IBA; IEA
- LCAT (lecithin-cholesterol acyltransferase): involved in, IEA; ISS
- CYP11A1 (cytochrome P450 family 11 subfamily A member 1): involved in, ISS; IBA; IEA
- APOA4 (apolipoprotein A4): involved in, IBA; IEA
- APOE (apolipoprotein E): involved in, IBA; IEA

Genes annotated directly: involved in, IEA (18):
ABCA1, ABCA5, ABCG1, ANGPTL3, APOB, CES1, CLN6, CLN8, ERLIN2, FDXR, GBA2, LIPE, PIP4P1, SQLE, SREBF1, STAR, SULT2B1, TSKU

Genes annotated directly: involved in, IBA (6):
SOAT1 APOA1 APOA5 CYP11B1 CYP27A1 NSDHL

Further genes annotated to more specific terms (22):
- HMGCR (3-hydroxy-3-methylglutaryl-CoA reductase)
- LOC100625049 (isopentenyl-diphosphate Delta-isomerase 1)
- CYP7A1 (cytochrome P450 family 7 subfamily A member 1)
- DHCR7 (7-dehydrocholesterol reductase)
- HSD17B7 (hydroxysteroid 17-beta dehydrogenase 7)
- MVK (mevalonate kinase)
- INSIG2 (insulin induced gene 2)
- MVD (mevalonate diphosphate decarboxylase)
- FDFT1 (farnesyl-diphosphate farnesyltransferase 1)
- CYP46A1 (cytochrome P450 family 46 subfamily A member 1)
- PMVK (phosphomevalonate kinase)
- MSMO1 (methylsterol monooxygenase 1)
- INSIG1 (insulin induced gene 1)
- FDPS (farnesyl diphosphate synthase)
- TM7SF2 (transmembrane 7 superfamily member 2)
- LSS (lanosterol synthase)
- AKR1D1 (aldo-keto reductase family 1 member D1)
- SC5D (sterol-C5-desaturase)
- HMGCS1 (3-hydroxy-3-methylglutaryl-CoA synthase 1)
- ARV1 (ARV1 homolog, fatty acid homeostasis modulator)
- DHCR24 (24-dehydrocholesterol reductase)
- LBR (lamin B receptor)

Identifier: GO:0008203
Synonyms: cholesterol metabolism
Parent terms: is a sterol metabolic process; is a secondary alcohol metabolic process
Child terms with annotated genes: cholesterol biosynthetic process (20); cholesterol catabolic process (4)
